GO term: synaptic vesicle transport
Species: Macaca mulatta
Database: Gene Ontology annotations
Description: The directed movement of synaptic vesicles.
Identifier: GO:0048489
Parent terms: is a transport; is a cellular process; is a establishment of vesicle localization; is a synaptic vesicle localization
Child terms with annotated genes: synaptic vesicle budding (7); synaptic vesicle cytoskeletal transport (11)
Aspect: biological process
Evidence codes: IBA biological aspect of ancestor; IEA electronic annotation

Genes annotated directly (5):
- KIF5B (kinesin family member 5B): involved in, IEA; IBA
- KIF5C (kinesin family member 5C): involved in, IBA; IEA
- RAB3A (RAB3A, member RAS oncogene family): involved in, IEA
- SNAPIN (SNAP associated protein): involved in, IEA; IBA
- SPG11 (SPG11 vesicle trafficking associated, spatacsin): involved in, IBA; IEA

Genes annotated directly: involved in, IBA (9):
CDK5, HTT, KIF5A, KIFC2, LIN7A, LIN7B, PDZD11, SNCA, TMEM230

Further genes annotated to more specific terms (16):
AP3B1 AP3B2 AP3D1 AP3M1 AP3M2 AP3S1 BLOC1S3 BLOC1S6 DNM1 DNM2 DNM3 DTNBP1 EPHX4 MX1 MX2 TRIM46
